# presynaptic endosome membrane

Organism: Rattus norvegicus
Source: Gene Ontology annotations
Aspect: cellular component
Evidence codes: IDA direct assay; IEP expression pattern; ISO sequence orthology; NAS non-traceable author statement

The lipid bilayer surrounding a presynaptic endosome.

Genes annotated directly (2):
- Vamp4 (vesicle-associated membrane protein 4): is active in, ISO
- Vti1b (vesicle transport through interaction with t-SNAREs 1B): is active in, IDA PMID:10908612; IEP PMID:10908612; NAS PMID:10908612

Identifier: GO:0098954
Parent terms: is a endosome membrane; part of presynaptic endosome
